microRNA set: Ric1-Rgp1 guanyl-nucleotide exchange factor complex (GO:0034066)
Species: Homo sapiens
Database: miEAA, GO Annotations indirect mature

microRNAs (83):
- hsa-miR-1-3p
- hsa-miR-103a-3p
- hsa-miR-10b-5p
- hsa-miR-1266-3p
- hsa-miR-1275
- hsa-miR-1295b-5p
- hsa-miR-1296-3p
- hsa-miR-16-5p
- hsa-miR-1912-3p
- hsa-miR-1915-5p
- hsa-miR-194-3p
- hsa-miR-1976
- hsa-miR-206
- hsa-miR-2110
- hsa-miR-2115-5p
- hsa-miR-3130-5p
- hsa-miR-3163
- hsa-miR-3175
- hsa-miR-340-5p
- hsa-miR-34a-5p
- hsa-miR-34c-5p
- hsa-miR-371b-3p
- hsa-miR-4267
- hsa-miR-4271
- hsa-miR-4286
- hsa-miR-4447
- hsa-miR-4472
- hsa-miR-4482-5p
- hsa-miR-449a
- hsa-miR-449b-5p
- hsa-miR-4525
- hsa-miR-4665-5p
- hsa-miR-4667-3p
- hsa-miR-4667-5p
- hsa-miR-4680-5p
- hsa-miR-4691-5p
- hsa-miR-4698
- hsa-miR-4700-5p
- hsa-miR-4716-3p
- hsa-miR-4722-3p
- hsa-miR-4723-5p
- hsa-miR-4725-3p
- hsa-miR-4731-5p
- hsa-miR-4747-5p
- hsa-miR-4749-3p
- hsa-miR-483-3p
- hsa-miR-484
- hsa-miR-5010-5p
- hsa-miR-502-5p
- hsa-miR-516a-3p
- hsa-miR-516b-3p
- hsa-miR-5196-5p
- hsa-miR-548au-3p
- hsa-miR-5579-5p
- hsa-miR-5580-3p
- hsa-miR-5589-5p
- hsa-miR-5698
- hsa-miR-613
- hsa-miR-625-5p
- hsa-miR-660-3p
- hsa-miR-6727-3p
- hsa-miR-6747-3p
- hsa-miR-6749-3p
- hsa-miR-6768-3p
- hsa-miR-6771-3p
- hsa-miR-6778-3p
- hsa-miR-6780b-5p
- hsa-miR-6791-3p
- hsa-miR-6792-3p
- hsa-miR-6794-5p
- hsa-miR-6800-5p
- hsa-miR-6803-3p
- hsa-miR-6829-3p
- hsa-miR-6836-3p
- hsa-miR-6841-3p
- hsa-miR-6870-5p
- hsa-miR-6878-5p
- hsa-miR-6887-3p
- hsa-miR-7111-5p
- hsa-miR-7162-5p
- hsa-miR-766-3p
- hsa-miR-8063
- hsa-miR-8089
